# Stomatocytosis Result

Organism: Homo sapiens
Source: Enrichr library DisGeNET
Set type: genes associated with a disease
Resource: https://www.disgenet.org

Genes (9):
- ABCB6 (ATP binding cassette subfamily B member 6 (LAN blood group))
- GP1BA (glycoprotein Ib platelet subunit alpha)
- STOM (stomatin)
- SLC4A11 (solute carrier family 4 member 11)
- RHAG (Rh associated glycoprotein)
- ERF (ETS2 repressor factor)
- ABCG8 (ATP binding cassette subfamily G member 8)
- SLC4A1 (solute carrier family 4 member 1 (Diego blood group))
- ABCG5 (ATP binding cassette subfamily G member 5)
